Organism: Homo sapiens
Source: ChEA3 tissue library, muscle
Content: genes co-expressed with the factor in samples of this tissue

Co-expressed genes (300):
SLC4A5, CLEC2D, RP5-1063M23.3, MAP3K15, ACP6, HAMP, AC073333.1, TSEN2, LCN15, MYCBPAP, AP006285.1, AP006285.2, ZNF382, CFAP221, NANOG, MOGAT3, TMEM78, CRX, UNC79, NEK5, RP11-586D19.1, SCART1, ACOXL, LY9, PXYLP1,
RABGAP1L, CLCN2, VWA5B1, IZUMO1, DDX25, CATSPER2, LRRC74B, ACKR2, MS4A10, PTPN7, ZNF429, STMND1, EPB41L4A, NWD1, ZNF431, ZNF713, ZNF208, SSBP2, CFAP97D1, STRC, RP11-526A4.1, MRPS17P1, ZNF8, KLRK1, AP005901.1,
KCNG4, NLRP12, DNAH9, LINC02898, SEC14L6, C2orf92, AL136097.1, ZNF675, ZNF430, UGT1A1, MORN3, PDCD6IPP2, AMD1P4, SYCP1, CIBAR1P2, ATG10, ZNF483, CAPS, SCAI, RP11-286N22.8, ZNF726, KLK10, MEIOC, TBC1D30, CYP4F8,
CDH12, HTRA4, RP11-583F2.1, RP5-1000K24.2, SLC28A2, ZNF506, ZNF141, ANKS4B, ZBTB8B, PRAM1, SPN, NPFFR1, CCDC198, AC017081.1, AC017081.3, CTCFL, TAS2R4, ZNF714, PKD1L2, SPP2, SPIB, RHBG, SANBR, AC024560.3, PAAF1,
HMGB1P39, SHPRH, ZNF445, PPP5D1P, COX18, OR7E94P, PCDHA9, CYP3A43, ALOX12P2, TMPRSS11BNL, ZNF549, ABCB9, PIGL, ATP6V0A2, RP11-570L14.1, KCNMB1, TERB1, SVOP, TSLIG3C, ZNF774, FAM186A, ZNF200, ZNF674, MACROD2, COX6B2,
TMEM67, KIR3DX1, PLEKHA1, XPNPEP3, KLRG1, TSPAN10, ANKRD62, MCF2L2, CASP16P, ZKSCAN3, DBF4B, FAM227A, LPAL2, DISP2, BCL2L15, CATSPERB, ZNF100, ADAM3A, SFXN2, TRMT10B, ZNF665, SPIRE2, GTF2IP7, C2orf81, ANKRD30B,
ZNF493, RP11-47I22.4, SLC60A1, UGT2B15, USP49, PRR19, NFX1, ZNF440, SGK3, GPR26, IL12RB1, SLC6A20, AF111168.1, SPATA31C1, SHC4, GARNL3, MAGI2, ONECUT3, TRAPPC2, ZNF347, RP11-402K9.1, ZNF891, OR4P1P, ZNF233, XKR5,
RP11-52B19.10, CDKL5, ZNF157, MEFV, HELB, LRRC57, FAM221A, C3orf62, AICDA, LA16C-431H6.6, ZNF101, ARHGAP15, HINFP, MTND2P39, HTN3, SDR42E1, CNR2, CRYBB2P1, TMEM116, AL023875.1, EYS, PRSS27, CCDC27, WDR97, CCR4,
AGBL4, GPR155, ERICH3, SMG1P7, CHRNB4, SYT15, WHAMMP3, RPS6KA5, ADGRV1, SLC25A21, CYP1A2, EPPIN, TVP23A, DGKB, TTC6, MGAT4C, HYKK, ABCC9, FGF13, SACK1F, PRLHR, AC111200.2, SPATA6L, ATF7IP2, SLFN12L,
DOC2A, ZNF490, ECT2L, CLEC7A, ZFP42, HOGA1, ZNF793, PRDM5, LRCH3, CBFA2T2, CEACAM8, SCLY, TTC22, CTB-134H23.3, CA5A, SLC25A16, BORCS8, TMEM192, BICDL1, ADGRD2, RP3-403A15.5, COL28A1, LCLAT1, SLC4A8, RP11-111M22.2,
ZNF383, CFAP74, ZNF43, SLC35E3, RP11-153I24.5, CTC-281F24.3, LAIR1, CACNA1D, NLRC3, CDC20B, PLPP2, SMAD2, GSDMA, ADGRE4P, AC009060.1, ENOSF1, GRHL1, FFAR1, TDRD1, RP11-307A17.2, HSD17B2, ZNF826P, PMCHL1, GALR1, ZDHHC15,
SLC22A20P, CCDC30, GOLGA2P5, ITK, TLR10, HCAR1, ZNF70, OTOA, GPALPP1, TRMT9B, CEP43, POU5F1B, ZNF492, CYP4A11, ZC3H12B, ZNF554, ZNF626, CCSER1, AGXT, DPY19L2P2, AC109486.1, C4BPB, HERC2P4, ZNF620, AGO3

Transcription factor: L3MBTL4 (L3MBTL histone methyl-lysine binding protein 4)
